HIVEP2 (HIVEP zinc finger 2)
Homo sapiens, ChEA3 tissue library, innate immunity

Content: genes co-expressed with the factor in samples of this tissue

Co-expressed genes (300):
ELOVL7, MAMLD1, RAPGEF2, DYRK3, TNFAIP3, B4GALT5, ELK1, NOCT, SOCS3, CH17-472G23.4, ARL5B, PFKFB3, SOD2, PELI1, PALM2AKAP2, SAV1, TNIP3, TNFAIP8, IRAK2, PTPN1, RIPK1, FNIP2, IL7, GPR132, ABTB2,
ZHX2, SLAMF7, TRAF1, TJP2, MAP3K8, ICAM1, SNN, STAT4, DCP1A, SGPP2, RELA, PTGS2, RNF19B, PPP1R15B, TP53BP2, PANX1, RBBP8, TICAM1, TRIP10, DNAJB6, ZC3H12A, ANKLE2, RABGEF1, TRIM25, ZNFX1,
MB21D2, KLF9, RIPOR3, ATXN7L1, MEFV, NFKB2, WTAP, IL10, TMEM185B, ADORA2A, TRAF3IP2, HDX, GCH1, LCP2, EHD1, TMEM63B, BIRC2, DDX60L, EPG5, CYRIA, AC112198.1, CCL4, NFKB1, OASL, FSD1L,
LRP12, GCNT4, SLCO3A1, KMO, IL1R1, TP53INP2, ZNF277, IL1RN, ABI1, RP2, TNFAIP2, NBN, CCNJ, N4BP2L1, AMPD3, SMIM3, HELZ2, USP12, MGAM, IL15RA, SPSB1, TDRD7, PTGES3P1, TNFSF9, MFHAS1,
ZC3HAV1, TMEM217, CD274, PML, LITAF, TNIP1, DNAJB9, RBM7, ZBTB43, CDKN2B, BACH1, DRAM1, DENND5A, NAMPT, PTX3, SLC41A2, PRDM8, CASP5, PNRC1, HS3ST3B1, WBP4, RHOU, ARFGAP3, INSIG1, LRCH1,
PLAGL2, GJB2, NIPAL4, CLCF1, NFKBIA, AC010980.2, ZNF654, BCL2A1, FOXO3, MASTL, SLAMF1, ACOD1, CTD-3088G3.8, PIM1, STK26, CCSER2, IFIH1, SPATA13, ADA, PPP3CC, THAP2, IL15, NEURL3, TIPARP, BAZ1A,
RND1, SSTR2, ACOX3, BCL3, CYLD, SBNO2, WI2-1896O14.1, ZNRF2, RIGI, PHF11, XBP1, GRAMD2B, ARID5A, CCRL2, SDC4, EREG, STRIP2, CFAP99, RPS6KC1, GPRC5A, GBP2, PRPF3, DUSP2, ARL8B, IL27,
HERC6, DENND4A, DHX58, STX11, LRRFIP2, GMEB2, MMP19, FAM107B, USP42, RIN2, ETS2, PRLR, PALS1, ASTL, SERPINB2, GTPBP1, TRIM26, SLC25A28, FNDC3B, SOCS1, TENT2, ELL, CMPK2, DDX60, IFI44,
CFHR3, KRT8P31, DLL1, KBTBD2, PIM3, CLIC4, CYP21A2, ZBTB42, SERPINB9, PCGF5, IL36RN, RHCG, TNF, HCAR2, NECTIN2, RYBP, CR1L, RP11-726G1.1, IMPDH1P10, ACTN2, NKX3-1, NAB1, STK17A, PI4K2B, RP1-47A17.1,
ACSL1, UBE2E1, CCL4L2, LACTB, BTBD7, RPSAP50, UBTD2, EIF1B, IFIT1P1, ADM, KANK1, MX2, CD44, CFLAR, ZNF200, ELF4, CGAS, BATF2, SLCO4A1, FKRP, GRAMD1A, LSS, NCOA7, ELL2, PDGFRL,
C11orf91, KCNA3, BMP6, HERC5, GFPT2, ZNF267, STAT5A, RP11-528A10.1, BLZF1, RBM17, ITPKC, SIK3, RALGAPA1P1, PDE4B, MGAT2, N4BP1, UBE2D1, GADD45B, PSEN1, SHFL, GS1-114I9.3, GTF2B, BTG3, ATP10A, APOL6,
PAXIP1, APOL2, SLC9A8, NFE2L2, LRRC32, MCTP1, SSUH2, SNX9, EZH2, BANP, NOD1, KLF5, PDE4DIP, PLSCR1, MAML2, IFIT5, TMEM252, RASL11A, ERO1B, YRDC, OSR2, ADRB2, MICALL1, TSLP, NDST2
